Compound: Rutaecarpine
Species: Homo sapiens
Database: DSigDB
Evidence: PubChem bioassay activity

Targets (16):
- AHR (aryl hydrocarbon receptor)
- ATAD5 (ATPase family AAA domain containing 5): Potency 3.2629 uM; Potency 8.1961 uM
- CYP1A2 (cytochrome P450 family 1 subfamily A member 2)
- HIF1A (hypoxia inducible factor 1 subunit alpha): Potency 15.8489 uM
- ITGA4 (integrin subunit alpha 4)
- NPC1 (NPC intracellular cholesterol transporter 1): Potency 2.9093 uM
- NR0B1 (nuclear receptor subfamily 0 group B member 1)
- NR1I2 (nuclear receptor subfamily 1 group I member 2)
- NR5A1 (nuclear receptor subfamily 5 group A member 1)
- PRKN (parkin RBR E3 ubiquitin protein ligase): Potency 0.8199 uM
- RAB9A (RAB9A, member RAS oncogene family): Potency 1.7783 uM; Potency 2.9093 uM
- SENP6 (SUMO specific peptidase 6)
- SENP7 (SUMO specific peptidase 7)
- SMARCA2 (SWI/SNF related BAF chromatin remodeling complex subunit ATPase 2)
- SMN2 (survival of motor neuron 2, centromeric): Potency 7.9433 uM
- THPO (thrombopoietin): Potency 0.3162 uM
